# sperm-egg recognition

Organism: Xenopus tropicalis
Source: Gene Ontology annotations
Aspect: biological process
Evidence codes: IBA biological aspect of ancestor; IEA electronic annotation

The initial contact step made between the sperm plasma membrane and outer layer of the egg during fertilization.

Genes annotated directly (4):
- izumo1.2 (sperm-oocyte fusion 1 gene 2): acts upstream of or within, IEA
- LOC105947920 (uncharacterized LOC105947920): acts upstream of or within, IEA
- izumo1 (izumo sperm-oocyte fusion 1): acts upstream of or within, IEA
- tmem81 (transmembrane protein 81): involved in, IBA

Further genes annotated to more specific terms (7):
LOC100494768, zp2, zp3, zp3.2, zp4, zp4.2, zpbp2

Identifier: GO:0035036
Parent terms: is a cell-cell recognition; part of single fertilization
Child terms with annotated genes: binding of sperm to zona pellucida (7)
